# platelet-derived growth factor receptor signaling pathway

Organism: Sus scrofa
Source: Gene Ontology annotations
Aspect: biological process
Evidence codes: IBA biological aspect of ancestor; IEA electronic annotation

The series of molecular signals initiated by a ligand binding to a platelet-derived growth factor receptor on the surface of a target cell, and ending with the regulation of a downstream cellular process, e.g. transcription.

Genes annotated directly (4):
- PDGFD (platelet derived growth factor D): involved in, IBA
- PDGFB (platelet derived growth factor subunit B): involved in, IBA; IEA
- PDGFC (platelet derived growth factor C): involved in, IBA; IEA
- PLAT (plasminogen activator, tissue type): involved in, IBA

Genes annotated directly: involved in, IEA (8):
- PDGFRB (platelet derived growth factor receptor beta)
- ABL1 (ABL proto-oncogene 1, non-receptor tyrosine kinase)
- FER (FER tyrosine kinase)
- IQGAP1 (IQ motif containing GTPase activating protein 1)
- PDGFRA (platelet derived growth factor receptor alpha)
- NRP1 (neuropilin 1)
- PTPRJ (protein tyrosine phosphatase receptor type J)
- PDGFRL (platelet derived growth factor receptor like)

Further genes annotated to more specific terms (3):
LOX, VEGFA, PTPN1

Identifier: GO:0048008
Synonyms: PDGF receptor signaling pathway; PDGF receptor signalling pathway; PDGFR signaling pathway
Parent terms: is a cell surface receptor protein tyrosine kinase signaling pathway
Child terms with annotated genes: platelet-derived growth factor receptor-alpha signaling pathway (1); platelet-derived growth factor receptor-beta signaling pathway (5); VEGF-activated platelet-derived growth factor receptor signaling pathway (3)
